Organism: Homo sapiens
Source: Harmonizome dataset NURSA Protein-Protein Interactions
Set type: interacting protein
Association: protein-protein associations by co-occurrence of proteins in complexes recovered using IP-MS
Measurement: protein complex by immuno-precipitation followed by mass spectrometry

Genes (4):
PIK3R4, PIK3C3, BECN1, RUBCN

Set: UVRAG
UV radiation resistance associated. This gene complements the ultraviolet sensitivity of xeroderma pigmentosum group C cells and encodes a protein with a C2 domain. The protein activates the Beclin1-PI(3)KC3 complex, promoting autophagy and suppressing the proliferation and tumorigenicity of human colon cancer cells. Chromosomal aberrations involving this gene are associated with left-right axis malformation and mutations in this gene have been associated with colon cancer. [provided by RefSeq, Jul 2008] (NCBI Entrez Gene Database, 7405)
Link: http://www.ncbi.nlm.nih.gov/gene/7405
